Organism: Saccharomyces cerevisiae
Source: YeastEnrichr library GO Molecular Function 2018
Set type: genes annotated to a Gene Ontology molecular function

Genes (15):
- MSS4 (1-phosphatidylinositol-4-phosphate 5-kinase)
- RGD1 (GTPase-activating protein RGD1)
- GGA2 (phosphatidylinositol 4-phosphate-binding protein)
- SEC2 (guanine nucleotide exchange factor SEC2)
- CDC12 (septin CDC12)
- EGD2 (Egd2p)
- HSV2 (phosphatidylinositol-3,5-bisphosphate binding protein HSV2)
- CDC11 (septin CDC11)
- OSH6 (oxysterol-binding protein OSH6)
- CDC3 (septin CDC3)
- VPS74 (Vps74p)
- CDC10 (septin CDC10)
- ATG18 (phosphoinositide binding protein ATG18)
- KES1 (oxysterol-binding protein KES1)
- ATG21 (Atg21p)

Set: phosphatidylinositol-4-phosphate binding (GO:0070273)
